single base insertion or deletion binding
Mus musculus, Gene Ontology annotations

Binding to a double-stranded DNA region containing a single base insertion or deletion.

Identifier: GO:0032138
Parent terms: is a DNA insertion or deletion binding
Child terms with annotated genes: single guanine insertion binding (3); single thymine insertion binding (2)
Aspect: molecular function
Evidence codes: IEA electronic annotation; ISO sequence orthology

Genes annotated directly (1):
- Pms2 (PMS1 homolog2, mismatch repair system component): enables, IEA; ISO

Further genes annotated to more specific terms (3):
- Msh6 (mutS homolog 6)
- Msh3 (mutS homolog 3)
- Msh2 (mutS homolog 2)
